Organism: Homo sapiens
Source: Enrichr library PFOCR Pathways 2023
Set type: genes read from a pathway figure of a published paper
Resource: https://pfocr.wikipathways.org/

Genes (10):
ALG10, ALG10B, DBH, GAPDHS, ITPKA, MTAP, OLAH, PRODH, RDH12, TYMP

Set: PMC5429546 F4
Study: PMC5429546
